Organism: Homo sapiens
Source: Harmonizome dataset NURSA Protein Complexes
Set type: protein complex
Association: protein-protein complex associations by identification of protein in complex recovered using IP-MS
Measurement: protein complex by immuno-precipitation followed by mass spectrometry

Genes (161):
SMARCA4, MAPRE1, G3BP1, HNRNPM, SCYL1, FOXK1, HSPD1, FLNA, PCBP1, TRIM28, CCT5, KDM1A, H2AC25, EIF4A1, NOLC1, BRMS1, IGF2BP3, NUMA1, LARS1, TGM2, LMNA, BRMS1L, SAP130, SUDS3, RPS13,
NCOR2, DDX47, HSPA9, CHTOP, AIP, HNRNPU, ZBTB35, SF3B1, RBBP7, SAP30, MDC1, B3GLCT, ARID4B, HSPB1, EP400, EIF4A3, HSP90AB1, SMARCC2, KHDC4, MORC2, GAS2L1, TOP2A, NONO, UGGT1, SF3B6,
SQSTM1, RACGAP1, SAMD1, SMC3, SIN3A, KNOP1, PRPF4, KIF18B, NOP58, CHD8, SAP30L, GATAD1, RPS14, HNRNPK, SEPTIN9, HSPA1L, HNRNPH2, CCAR1, RPS3, DDX21, MVP, TUBB4B, ENAH, CSTF3, HNRNPA3,
PABPC4, KCTD15, RUVBL2, MKI67, WIZ, MNT, ING2, ELOC, MBD3, NHP2, HNRNPA2B1, ATF1, HSPA5, CHD4, DYNC1H1, UBA52, TMPO, ALYREF, TCOF1, EEF1A1, WEE1, H2BC21, HDAC2, TUBB3, TOP1,
RBM39, SINHCAF, NAT10, ARID4A, PYCR2, C12orf43, MAPRE3, HNRNPA1, TUBB, MATR3, RBM25, POLDIP3, FIP1L1, SNRPD3, KIF23, CLTC, MYH9, TUBB2B, RFC4, NUP153, HNRNPF, NOP56, FOXK2, PAXIP1, RPS17,
MBLAC1, CDC5L, POLR1C, HSPA1B, TUBA1C, ARHGAP27, BRD7, DPF2, RPS18, RIF1, CCT3, POLR1G, AHNAK, TBL1XR1, TARDBP, TPR, NR2F6, MXI1, SPTAN1, CPS1, POLR1A, SIN3B, KPNA2, HSPA8, ACTG1,
ORC1, BBX, MAX, NPM1, ING1, PCBP3, MAD1L1, ACTR5, CSTF2, HDAC1, TP53BP1

Gene set: BL2729 (SIN3A)
